Set: Insulinoma ORPHA:97279
Species: Homo sapiens
Database: Enrichr library Orphanet Augmented 2021
Set type: genes associated with a disease
Resource: http://www.orphadata.org/

Genes (102):
- ZNF777 (zinc finger protein 777)
- E2F1 (E2F transcription factor 1)
- ZNF598 (zinc finger protein 598, E3 ubiquitin ligase)
- GTPBP3 (GTP binding protein 3, mitochondrial)
- CPSF1 (cleavage and polyadenylation specific factor 1)
- RPS2 (ribosomal protein S2)
- DDX54 (DEAD-box helicase 54)
- ZNF282 (zinc finger protein 282)
- TOMM40 (translocase of outer mitochondrial membrane 40)
- FBL (fibrillarin rRNA 2'-O-methyltransferase)
- MTA1 (metastasis associated 1)
- MTA2 (metastasis associated 1 family member 2)
- ADM5 (adrenomedullin 5 (putative))
- HGH1 (HGH1 cochaperone)
- MEN1 (menin 1)
- U2AF2 (U2 small nuclear RNA auxiliary factor 2)
- SART1 (spliceosome associated factor 1, recruiter of U4/U6.U5 tri-snRNP)
- FOXK2 (forkhead box K2)
- SCRIB (scribble planar cell polarity protein)
- UBTF (upstream binding transcription factor)
- SF3A1 (splicing factor 3a subunit 1)
- NACC1 (nucleus accumbens associated 1)
- TRIM28 (tripartite motif containing 28)
- SAMD1 (sterile alpha motif domain containing 1)
- EDC4 (enhancer of mRNA decapping 4)
- WDR5 (WD repeat domain 5)
- NELFB (negative elongation factor complex member B)
- LMNB2 (lamin B2)
- SSRP1 (structure specific recognition protein 1)
- QSOX2 (quiescin sulfhydryl oxidase 2)
- FBXL19 (F-box and leucine rich repeat protein 19)
- ENTR1 (endosome associated trafficking regulator 1)
- PTBP1 (polypyrimidine tract binding protein 1)
- SMARCB1 (SWI/SNF related BAF chromatin remodeling complex subunit B1)
- SRRT (serrate, RNA effector molecule)
- LRRC45 (leucine rich repeat containing 45)
- SOX12 (SRY-box transcription factor 12)
- PRPF19 (pre-mRNA processing factor 19)
- ELAVL1 (ELAV like RNA binding protein 1)
- RBM10 (RNA binding motif protein 10)
- PRKCSH (PRKCSH beta subunit of glucosidase II)
- PRR12 (proline rich 12)
- IRF2BP1 (interferon regulatory factor 2 binding protein 1)
- EEF2 (eukaryotic translation elongation factor 2)
- DCAF15 (DDB1 and CUL4 associated factor 15)
- ZNF48 (zinc finger protein 48)
- FASN (fatty acid synthase)
- MCM7 (minichromosome maintenance complex component 7)
- HNRNPA0 (heterogeneous nuclear ribonucleoprotein A0)
- CHERP (calcium homeostasis endoplasmic reticulum protein)
- TCF3 (transcription factor 3)
- H2AX (H2A.X variant histone)
- ATXN2L (ataxin 2 like)
- RCC2 (regulator of chromosome condensation 2)
- PYGO2 (pygopus family PHD finger 2)
- HCFC1 (host cell factor C1)
- KLHL17 (kelch like family member 17)
- INCENP (inner centromere protein)
- TRAF7 (TNF receptor associated factor 7)
- CAD (carbamoyl-phosphate synthetase 2, aspartate transcarbamylase, and dihydroorotase)
- TTLL12 (tubulin tyrosine ligase like 12)
- SNRPA (small nuclear ribonucleoprotein polypeptide A)
- BOP1 (BOP1 ribosomal biogenesis factor)
- DAZAP1 (DAZ associated protein 1)
- GSK3A (glycogen synthase kinase 3 alpha)
- ZNF628 (zinc finger protein 628)
- ZBTB12 (zinc finger and BTB domain containing 12)
- ZNF865 (zinc finger protein 865)
- KLF16 (KLF transcription factor 16)
- RAVER1 (ribonucleoprotein, PTB binding 1)
- H1-10 (H1.10 linker histone)
- DUS1L (dihydrouridine synthase 1 like)
- SRM (spermidine synthase)
- CNOT3 (CCR4-NOT transcription complex subunit 3)
- RECQL4 (RecQ like helicase 4)
- SF3A2 (splicing factor 3a subunit 2)
- SMARCD1 (SWI/SNF related BAF chromatin remodeling complex subunit D1)
- CHTF18 (chromosome transmission fidelity factor 18)
- MAZ (MYC associated zinc finger protein)
- RPUSD1 (RNA pseudouridine synthase domain containing 1)
- GMEB2 (glucocorticoid modulatory element binding protein 2)
- HNRNPL (heterogeneous nuclear ribonucleoprotein L)
- PRRC2A (proline rich coiled-coil 2A)
- PATZ1 (POZ/BTB and AT hook containing zinc finger 1)
- KHDRBS1 (KH RNA binding domain containing, signal transduction associated 1)
- POLD1 (DNA polymerase delta 1, catalytic subunit)
- AXIN1 (axin 1)
- ZMYND19 (zinc finger MYND-type containing 19)
- KHSRP (KH-type splicing regulatory protein)
- SF1 (splicing factor 1)
- BAHD1 (bromo adjacent homology domain containing 1)
- XRCC3 (X-ray repair cross complementing 3)
- SPINDOC (spindlin interactor and repressor of chromatin binding)
- HNRNPUL1 (heterogeneous nuclear ribonucleoprotein U like 1)
- SENP3 (SUMO specific peptidase 3)
- PELP1 (proline, glutamate and leucine rich protein 1)
- YY1 (YY1 transcription factor)
- DVL2 (dishevelled segment polarity protein 2)
- SETD1A (SET domain containing 1A, histone lysine methyltransferase)
- POLRMT (RNA polymerase mitochondrial)
- ILF3 (interleukin enhancer binding factor 3)
- CEP131 (centrosomal protein 131)
